rno-miR-22-3p
Rattus norvegicus, miRDB v6.0

Method: targets predicted by MirTarget, scored from 50 to 100; a score above 80 is most likely real

Predicted targets, score 80 to 90 (29):
- Ccdc47 (coiled-coil domain containing 47)
- Cebpd (CCAAT/enhancer binding protein delta)
- Coa7 (cytochrome c oxidase assembly factor 7)
- Cyth3 (cytohesin 3)
- Ddit4 (DNA-damage-inducible transcript 4)
- Elovl6 (ELOVL fatty acid elongase 6)
- Gnai3 (G protein subunit alpha i3)
- H3f3b (H3.3 histone B)
- Inpp5b (inositol polyphosphate-5-phosphatase B)
- Itpripl2 (ITPRIP like 2)
- Lamc1 (laminin subunit gamma 1)
- Naa20 (N(alpha)-acetyltransferase 20, NatB catalytic subunit)
- Pik3cd (phosphatidylinositol-4,5-bisphosphate 3-kinase, catalytic subunit delta)
- Ppp1r15b (protein phosphatase 1, regulatory subunit 15B)
- Rab5b (RAB5B, member RAS oncogene family)
- Rcor1 (REST corepressor 1)
- Rsbn1 (round spermatid basic protein 1)
- Slc30a4 (solute carrier family 30 member 4)
- Snrk (SNF related kinase)
- Sox13 (SRY-box transcription factor 13)
- Tiam1 (TIAM Rac1 associated GEF 1)
- Tmed5 (transmembrane p24 trafficking protein 5)
- Tmem174 (transmembrane protein 174)
- Ttyh3 (tweety family member 3)
- Usp36 (ubiquitin specific peptidase 36)
- Vezf1 (vascular endothelial zinc finger 1)
- Wasf1 (WASP family member 1)
- Zfp112 (zinc finger protein 112)
- Zfyve9 (zinc finger FYVE-type containing 9)

Predicted targets, score 90 to 100 (13):
- Ankrd13a (ankyrin repeat domain 13a)
- Btg1 (BTG anti-proliferation factor 1)
- Carmil1 (capping protein regulator and myosin 1 linker 1)
- Cav3 (caveolin 3)
- Cpeb1 (cytoplasmic polyadenylation element binding protein 1)
- Cyrib (CYFIP related Rac1 interactor B)
- Gatm (glycine amidinotransferase)
- Klf6 (KLF transcription factor 6)
- Net1 (neuroepithelial cell transforming 1)
- Olfml2a (olfactomedin-like 2A)
- Phf8 (PHD finger protein 8)
- Prpf38a (pre-mRNA processing factor 38A)
- Trub1 (TruB pseudouridine synthase family member 1)
